Organism: Homo sapiens
Source: Harmonizome dataset PFOCR Pathway Figure Associations 2024
Set type: pathway
Association: protein-pathway associations extracted from figures in published literature
Measurement: association by literature curation

Genes (7):
BAX, CTNNB1, ULK1, CCNA2, MTOR, TLR4, CDK2

Gene list: PMC11210699__F2
Therapeutic effects of baicalin and baicalein (Pathway Figure Optical Character Recognition, )
Study: PMC11210699
Link: https://pfocr.wikipathways.org/figures/PMC11210699__F2.html
